# CHARGE syndrome

Organism: Drosophila melanogaster
Source: Alliance of Genome Resources disease annotations
Evidence codes: IEA electronic annotation

A syndrome that is characterized by a pattern of congenital anomalies including choanal atresia and malformations of the heart, inner ear, and retina.

Associated genes (3):
- p53 (p53): implicated via orthology, IEA based on Trp53 (Mmu)
- Chd1 (Chromodomain-helicase-DNA-binding protein 1): implicated via orthology, IEA based on Chd2 (Mmu)
- kis (kismet): implicated, CEA (P{lacW}kis<k13416>|kis<LM27>) PMID:25412171; CEA (P{GD4510}unspecified) PMID:20716578; CEA (kis<LM27>) PMID:20716578; 5 more | implicated via orthology, IEA based on CHD7 (Hsa), Chd7 (Mmu), chd-7 (Cel)

Identifier: DOID:0050834
Synonyms: CHARGE association; CHARGE Association--Coloboma, Heart Anomaly, Choanal Atresia, Retardation, Genital and Ear Anomalies; CHARGE Associations; CHARGE Syndromes; CHD7-RELATED CHARGE SYNDROME; familial CHARGE syndrome
Parent terms: is a syndrome; is a Multiple Abnormalities
